Organism: Homo sapiens
Source: Harmonizome dataset GAD Gene-Disease Associations
Set type: disease
Association: gene-disease associations curated from genetic association studies
Measurement: genetic association by data aggregation from genome-wide association and other genetic association studies

Genes (5):
ANKRD2 DDR2 NPC1 SV2C TENM1

Gene set: temporal lobe
One of the two parietal lobes of the brain located behind the frontal lobe at the top of the brain. Parietal Lobe, Right - Damage to this area can cause visuo-spatial deficits (for example, the patient may have difficulty finding their way around new, or even familiar, places). Parietal Lobe, Left - Damage to this area may disrupt a patient's ability to understand spoken and/or written language. The parietal lobes contain the primary sensory cortex which controls sensation (touch, pressure). Behind the primary sensory cortex is a large association area that controls fine sensation (judgment of texture, weight, size, shape). (BRENDA Tissue and Enzyme Source Ontology, BTO_0001355)
